GO term: purine-rich negative regulatory element binding
Species: Rattus norvegicus
Database: Gene Ontology annotations
Description: Binding to a 30-bp purine-rich negative regulatory element; the best characterized such element is found in the first intronic region of the rat cardiac alpha-myosin heavy chain gene, and contains two palindromic high-affinity Ets-binding sites (CTTCCCTGGAAG). The presence of this element restricts expression of the gene containing it to cardiac myocytes.
Identifier: GO:0032422
Parent terms: is a transcription cis-regulatory region binding
Aspect: molecular function
Evidence codes: IBA biological aspect of ancestor; IDA direct assay; IEA electronic annotation; ISO sequence orthology

Genes annotated directly (4):
- Purb (purine rich element binding protein B): enables, IDA (occurs in cardiac muscle cell) PMID:12933792; IEA; IBA
- Elk3 (ETS transcription factor ELK3): enables, IEA; ISO
- Pura (purine rich element binding protein A): enables, IEA; ISO
- Purg (purine-rich element binding protein G): enables, IEA
